microRNA set: tumor necrosis factor receptor superfamily binding (GO:0032813)
Species: Homo sapiens
Database: miEAA, GO Annotations indirect mature

microRNAs (137):
- hsa-let-7g-5p
- hsa-miR-3941
- hsa-miR-6499-3p
- hsa-miR-3150a-3p
- hsa-miR-135b-5p
- hsa-miR-4510
- hsa-miR-656-3p
- hsa-miR-633
- hsa-miR-195-5p
- hsa-miR-98-5p
- hsa-miR-3182
- hsa-miR-6880-5p
- hsa-miR-377-5p
- hsa-miR-6083
- hsa-miR-4500
- hsa-miR-711
- hsa-miR-5197-3p
- hsa-miR-106b-5p
- hsa-miR-4780
- hsa-miR-4458
- hsa-miR-6785-5p
- hsa-miR-4483
- hsa-let-7c-5p
- hsa-miR-16-5p
- hsa-miR-3121-3p
- hsa-let-7f-5p
- hsa-miR-1225-3p
- hsa-miR-3175
- hsa-miR-374a-5p
- hsa-miR-1249-5p
- hsa-miR-4728-5p
- hsa-miR-6763-5p
- hsa-miR-202-3p
- hsa-miR-6838-5p
- hsa-miR-214-3p
- hsa-miR-491-5p
- hsa-miR-6797-5p
- hsa-miR-4516
- hsa-miR-3689d
- hsa-miR-369-3p
- hsa-miR-5703
- hsa-miR-6129
- hsa-miR-6807-5p
- hsa-miR-6086
- hsa-miR-125a-5p
- hsa-miR-149-3p
- hsa-miR-7-5p
- hsa-miR-6831-5p
- hsa-let-7i-5p
- hsa-miR-603
- hsa-miR-1277-5p
- hsa-miR-6832-5p
- hsa-let-7b-5p
- hsa-miR-3202
- hsa-miR-6516-5p
- hsa-miR-6510-5p
- hsa-miR-6766-5p
- hsa-miR-374b-5p
- hsa-miR-1233-3p
- hsa-miR-6760-5p
- hsa-miR-6883-5p
- hsa-miR-424-5p
- hsa-miR-1253
- hsa-miR-128-3p
- hsa-miR-146a-5p
- hsa-miR-939-5p
- hsa-miR-3619-5p
- hsa-miR-181b-5p
- hsa-miR-4682
- hsa-miR-1827
- hsa-miR-4451
- hsa-miR-1343-5p
- hsa-miR-6133
- hsa-miR-329-3p
- hsa-miR-4303
- hsa-miR-362-3p
- hsa-let-7d-5p
- hsa-let-7e-5p
- hsa-miR-26b-5p
- hsa-miR-761
- hsa-miR-497-5p
- hsa-miR-6825-5p
- hsa-miR-5692c
- hsa-miR-5680
- hsa-miR-1-3p
- hsa-miR-155-5p
- hsa-miR-18a-5p
- hsa-miR-1293
- hsa-miR-3927-3p
- hsa-miR-6869-5p
- hsa-miR-6748-5p
- hsa-miR-15a-5p
- hsa-miR-6765-5p
- hsa-miR-4537
- hsa-miR-4480
- hsa-miR-5692b
- hsa-miR-6851-5p
- hsa-miR-6769a-5p
- hsa-miR-6799-5p
- hsa-miR-6752-3p
- hsa-miR-135a-5p
- hsa-miR-211-3p
- hsa-miR-6130
- hsa-miR-500a-3p
- hsa-miR-7847-3p
- hsa-miR-8485
- hsa-miR-6810-3p
- hsa-miR-410-3p
- hsa-miR-3163
- hsa-miR-190a-3p
- hsa-miR-6769a-3p
- hsa-miR-5011-5p
- hsa-miR-146b-5p
- hsa-miR-3940-3p
- hsa-miR-3925-5p
- hsa-miR-5692a
- hsa-miR-455-3p
- hsa-miR-6127
- hsa-miR-6134
- hsa-let-7a-5p
- hsa-miR-6756-5p
- hsa-miR-3200-5p
- hsa-miR-6846-3p
- hsa-miR-6745
- hsa-miR-6878-5p
- hsa-miR-3123
- hsa-miR-92a-2-5p
- hsa-miR-6727-3p
- hsa-miR-6801-3p
- hsa-miR-335-5p
- hsa-miR-1304-5p
- hsa-miR-4434
- hsa-miR-6769b-5p
- hsa-miR-4722-3p
- hsa-miR-363-5p
- hsa-miR-15b-5p
- hsa-miR-1247-3p
